Organism: Mus musculus
Source: Alliance of Genome Resources disease annotations
Evidence codes: IEA electronic annotation

Associated genes (1):
- Cd79b (CD79B antigen): implicated via orthology, IEA based on CD79B (Hsa)

Disease: agammaglobulinemia 6
An agammaglobulinemia that has material basis in homozygous mutation in the CD79B gene on chromosome 17q23.
Identifier: DOID:0081138
Synonyms: Agammaglobulinemia 6, Autosomal Recessive; AGAMMAGLOBULINEMIA, AUTOSOMAL RECESSIVE, DUE TO CD79B DEFECT; AGM6
Parent terms: is a autosomal recessive disease; is a agammaglobulinemia
